Organism: Homo sapiens
Source: DISEASES (Jensen lab), experiments channel; confidence from 1 to 5

Genes annotated directly: confidence 1, TIGA (4):
CDK8, NEBL, WASF3, PCDH15

Term: pituitary adenoma
A pituitary gland benign neoplasm that derives from glandular epithelial cells.
Identifier: DOID:3829
Synonyms: adenoma of the pituitary gland; pituitary adenomas; pituitary gland adenoma
Parent terms: is a pituitary gland benign neoplasm; is a adenoma
